# AC005154.5

Organism: Homo sapiens
Source: miEAA, NPInter precursor

microRNAs (9):
hsa-mir-107, hsa-mir-137, hsa-mir-210, hsa-mir-216b, hsa-mir-24-1, hsa-mir-29c, hsa-mir-32, hsa-mir-320a, hsa-mir-6838
